Organism: Homo sapiens
Source: Harmonizome dataset DISEASES Text-mining Gene-Disease Association Evidence Scores 2025
Set type: disease
Association: gene-disease associations from automated text-mining of biomedical literature
Measurement: association by text-mining

Genes (98):
CTSK, CLCN7, CTSS, TCIRG1, TNFSF11, SOST, OSTM1, ACP5, PLEKHM1, SNX10, SPARC, LRP5, BGLAP, GGPS1, COL1A2, TNFRSF11A, FERMT3, CA2, CTSL, ALPL, PLS3, SPP1, CTSF, CCDC120, TNFRSF11B,
PHEX, PTH, LRRK1, IGF1, COL1A1, CALCR, RUNX2, AGA, CSF1, NFATC1, CTSB, SEC61A2, IFITM5, ACAN, SP7, CTSA, MKRN2OS, DCSTAMP, DKK1, DNAH8, SLC4A2, SYDE2, SLC29A3, ATRAID, ATP6V0D2,
CRTAP, CTSD, MMP20, FDPS, OSCAR, CTSE, ATP12A, ATP4A, PTHLH, UFSP2, ANKH, IBSP, TFEB, ELN, CTSH, FIG4, IDUA, TRAF6, CTSV, TFEC, EMCN, CTSW, FGFR3, TYRP1, AMER1,
DIPK1B, CC2D2B, TMEM222, COL10A1, TGFB1, CHST3, SRP68, ALG13, GALNS, MSX2, MMP9, CTSZ, ENAM, SRC, MITF, BGN, AMBN, TFE3, WNT10B, BIVM, GH2, EXT1, CST9L

Gene set: Pycnodysostosis
An osteochondrodysplasia that has_material_basis_in a mutation in the CTSK gene which results_in dwarfism, brittle bones, osteopetrosis, shortening of the distal phalanges. (Human Disease Ontology, DOID_0080038)
